Neuronal acetylcholine receptor alpha-2 (CHRNA2)
Therapeutic Target Database, successful target

Gene: CHRNA2
Synonyms: CHRNA2
Class: Neurotransmitter receptor
Function: After binding acetylcholine, the AChR responds by an extensive change in conformation that affects all subunits and leads to opening of an ion-conducting channel across the plasma membrane.

Drugs by highest clinical status
Approved: Levallorphan (antagonist); Tubocurarine (antagonist); Rocuronium (antagonist); Mivacurium (antagonist); Carbachol (antagonist); Pipecuronium (antagonist); Vecuronium (antagonist); Cisatracurium (antagonist)
Phase 3: CYTISINE (inhibitor)
Investigative: 5-(1-Methyl-pyrrolidin-2-yl)-2-phenethyl-pyridine (inhibitor); 3-((S)-Azetidin-2-yloxy)-5-iodo-pyridine (inhibitor); CHOLINE (inhibitor); 1,1-Dimethyl-4-phenyl-piperazin-1-ium iodide (inhibitor); 1-(piperidin-3-ylmethyl)pyridin-2(1H)-one (inhibitor); (S)-3-(azetidin-2-ylmethoxy)-2-fluoropyridine (inhibitor); 1-(piperidin-4-ylmethyl)pyridin-2(1H)-one (inhibitor); 2-Pyridin-3-yl-7-aza-bicyclo[2.2.1]heptane (inhibitor); LY2087101 (modulator (allosteric modulator)); [3H]cytisine (agonist); [125I]epibatidine (agonist)
